TRIM7
Homo sapiens, Harmonizome dataset Pathway Commons Protein-Protein Interactions

tripartite motif containing 7. The protein encoded by this gene is a member of the tripartite motif (TRIM) family. The TRIM motif includes three zinc-binding domains, a RING, a B-box type 1, a B-box type 2, and a coiled-coil region. The protein localizes to both the nucleus and the cytoplasm, and may represent a participant in the initiation of glycogen synthesis. Alternative splicing results in multiple transcript variants. [provided by RefSeq, Jul 2013] (NCBI Entrez Gene Database, 81786)

Link: http://www.ncbi.nlm.nih.gov/gene/81786
Set type: interacting protein
Association: protein-protein associations from low-throughput or high-throughput protein-protein interaction data
Measurement: association by data aggregation

Genes (10):
AARSD1, DES, GYG1, HSF2, HSP90AA1, HSP90AB1, UBE2D1, UBE2D2, UBE2D3, UBE2E1
